Organism: Xenopus tropicalis
Source: Gene Ontology annotations
Aspect: biological process
Evidence codes: IEA electronic annotation

Genes annotated directly (1):
- aqp8 (aquaporin 8): acts upstream of or within, IEA

GO term: hydrogen peroxide transmembrane transport
The process in which H2O2 is transported across a membrane.
Identifier: GO:0080170
Synonyms: hydrogen peroxide membrane transport
Parent terms: is a transmembrane transport
